# Intraflagellar transport subcomplex-b (IFT-B)

Organism: Drosophila melanogaster
Source: FlyBase gene groups

Members (11):
- Cluap1 (Clusterin associated protein 1)
- IFT20 (Intraflagellar transport 20)
- IFT46 (Intraflagellar transport 46)
- IFT52 (Intraflagellar transport 52)
- IFT54 (Intraflagellar transport 54)
- IFT57 (Intraflagellar transport 57)
- nompB (no mechanoreceptor potential B)
- Oseg2 (Outer segment 2)
- Oseg5 (Outer segment 5)
- Ttc26 (Tetratricopeptide repeat domain 26)
- Ttc30 (Tetratricopeptide repeat domain 30)

Identifier: FBgg0000140
Parent terms: subgroup of Intraflagellar transport complexes (IFT)
